Organism: Gallus gallus
Source: miEAA, miRBase Seed family mature

microRNAs (1):
gga-miR-12255-3p

microRNA set: GUGGCAC
